Organism: Homo sapiens
Source: ChEA3 tissue library, circulatory
Content: genes co-expressed with the factor in samples of this tissue

Co-expressed genes (300):
RP11-360D2.2, PA2G4P4, DBIP1, RP1-232L24.1, DTHD1, RP11-345J4.6, ARHGAP9, ICOS, RP11-175B9.3, COX7A2P2, ZEB2P1, P2RY8, NBPF17P, CTD-3214H19.12, RPL32P28, RP11-1079K10.1, RP11-325E5.4, RP11-543P15.1, RP11-332E4.1, RP11-434J24.2, RP11-415I12.1, RPS27P23, RP11-486A14.1, RPS20P2, RP11-20O24.1,
AC007347.1, RPS27P14, CTD-2301A4.1, AL928654.7, RPL36AP55, RP11-147K6.2, TMPRSS7, AC002075.4, AL645728.1, RP11-445N18.3, RP3-423B22.5, RP11-351E7.2, CTB-2L9.1, RPL17P51, ELOBP1, RPL7P29, RP11-25I15.1, AC019129.1, RP11-347C18.1, RP11-496H15.2, RPL3P13, RP11-447H19.4, AC145141.1, C3AR1, RPL41P2,
RPL34P31, RPL34P3, PIWIL1, AC093716.1, EIF4A1P13, CD5, AC090602.2, TPSB2, RP11-291H24.1, PSMA6P2, RP1-102E24.9, RPL23AP46, ACER1, IL1RN, GJB2, AC004824.1, AC004824.2, RP11-438P9.1, SAMSN1, SPATA31A7, FAR2P3, RP11-166B14.1, RP11-53I6.1, RP11-331G2.6, RP11-195C7.2,
ELOBP2, SAP18P2, IGHVII-44-3, RP13-130D24.1, FTLP6, SH2D2A, CALCB, RP11-216P16.6, AC079354.6, RPL21P126, RP11-360O19.5, RPL6P27, RP11-191L9.5, RP11-254A17.1, P2RY10, RPL34P1, RPS27P25, RP11-435F13.2, RP11-120J4.1, COXFA4P2, RPL23AP27, RPS17P8, MGC2752, AC097713.5, RPL21P13,
GZMK, CD247, RPS3P1, RPL10P14, C2orf80, FTH1P11, RP11-1042B17.2, AC016691.2, FTH1P10, NCF1C, GZMH, RP11-165H4.2, RPL17P22, RP11-118F2.2, CTD-3193K9.1, RP1-181J22.1, RPS20P24, RPL37AP8, RP11-397E7.2, RPS12P24, RP11-79E3.1, RPL23AP91, AC079922.2, NPM1P27, NBPF19,
RP11-402P6.3, RP11-402P6.4, RP11-463H24.1, AC013404.1, RP11-208P4.1, AC010677.5, AC072052.7, AC012671.2, RPL21P43, RP11-57G22.1, EREG, ATP1B4, RP11-10G12.1, HNF1A, RPS5P2, OR4A14P, CREM, RP11-389O22.5, AC093826.1, RP11-563H6.1, RP11-126M14.1, BATF, RPL37P25, AC017079.4, HLA-DRA,
CTB-47B8.1, AL691477.1, CTC-340A15.1, NIFKP3, AP001052.1, PSTPIP1, CTD-2186M15.1, WFDC8, RP11-157L10.1, RP11-213N20.1, RPL35P8, RP11-346C16.4, RP11-543B16.1, LYPD3, RPS27P15, RP5-1056L3.3, RPL21P129, CRTAM, PDCD5P2, RUNX3, ZAP70, RP11-325O24.5, SEM1P1, RPS20P21, RPL39P,
RP11-10G12.2, RPL34P23, RP11-764I5.1, TPT1P1, ASIC4, RP11-227H15.7, MTND3P25, AC007881.4, CTD-2014B16.2, RP11-344H11.5, CYCSP35, RP11-6C10.1, RPS3AP42, RPL23AP44, RPL17P2, HCST, PTMAP8, DIRAS2, AC005786.3, RP3-393E18.1, RP3-507I15.1, RPL7P60, AC073325.2, AC013429.5, RP11-67P15.1,
RP1-95L4.3, RP11-405L18.4, RPL36AP53, FTH1P4, RPL36AP21, NBPF9, NBPF13P, LAIR1, ODCP, RP5-1052M9.1, CARM1LP, SNRPFP1, RP11-548H18.2, AC079741.2, FUT6, RP11-544A12.5, RP11-389O22.4, RP11-1042B17.1, RP11-452K12.6, AC131263.1, RP11-34P1.4, RPL26P34, IL2RB, HSPE1P7, LIN28B,
RP11-57G10.1, AC073610.5, RP11-402L1.12, AC009413.2, RP5-837I24.5, AC079767.3, RPS18P13, RPL17P37, RPL23AP41, MYL6P1, RP11-553E24.1, RP3-455J7.3, AC098614.1, RP3-476K8.4, RPL23AP89, PBX4, RPL37P23, RP11-115A15.2, CTD-2583A14.1, SUN3, AC007383.6, RP11-644F5.15, RP11-50D9.1, ASNSP4, UBBP1,
RP11-390K5.1, FAUP2, RPL31P50, FAM204BP, RPS27P22, RP5-1106E3.1, RPS7P9, RPL23AP8, RP11-690D19.1, GPR84, PIK3R6, RP11-302F12.1, TRPM6, DOK2, RP11-466F5.6, CD52, AC111155.1, GNG5P3, RP1-15D7.1, RP11-112N19.2, ARAP2, RPL36AP10, RP1-6P5.2, CTC-550B14.1, RP11-289K10.1,
CTD-2218G20.1, TPRG1, AP006285.1, AP006285.2, RPL27AP, RP11-124G5.1, RPS20P10, AL049758.2, RP4-654H19.2, RP11-440E5.1, CST7, RPSAP43, GALNTL5, RPS7P6, RPL37P4, HCK, AC093106.6, CTD-2027G2.1, CTB-1048E9.7, RPL29P28, UPK1B, AC010733.5, RPL34P33, RPL31P3, FOSB

Transcription factor: STAT4 (signal transducer and activator of transcription 4)
